# Pulmonary hypertension

Organism: Homo sapiens
Source: miEAA, MNDR precursor

microRNAs (12):
hsa-let-7b, hsa-mir-204, hsa-mir-23b, hsa-mir-1246, hsa-mir-9-1, hsa-mir-451a, hsa-mir-130a, hsa-mir-195, hsa-mir-124-1, hsa-mir-20a, hsa-mir-17, hsa-mir-191
